Organism: Homo sapiens
Source: Harmonizome dataset GWASdb SNP-Phenotype Associations
Set type: phenotype
Association: gene-phenotype associations by manual GWAS curation
Measurement: genetic association by data aggregation from genome-wide association and other genetic association studies

Genes (31):
SDCBP2, EML5, COL23A1, GALNT18, LNX1, GAB1, CYLD, FTO, THSD7A, CDIN1, MSI2, BRSK2, PBX3, ZBTB16, MATN2, IMPA2, FIP1L1, PRKD1, CDH13, STARD13, SPACA3, AKAP13, DNAH9, PRKG2, BORCS8-MEF2B,
SGSH, FRMD4B, GAPVD1, ADAM19, SLC38A3, ATP1A4

Set: abnormality of potassium homeostasis
An abnormal concentration of potassium. (Human Phenotype Ontology, HP_0011042)
Link: http://jjwanglab.org/gwasdb/gwasdb2/gwasdb2/go_trait/HP:0011042
